MIR399
Arabidopsis thaliana, miEAA, miRBase Family precursor

microRNAs (6):
- ath-MIR399f
- ath-MIR399a
- ath-MIR399e
- ath-MIR399d
- ath-MIR399c
- ath-MIR399b
